Set: PE(22:2(13Z,16Z)/22:5(7Z,10Z,13Z,16Z,19Z))
Species: Homo sapiens
Database: Harmonizome dataset HMDB Metabolites of Enzymes
Link: http://www.hmdb.ca/metabolites/HMDB09572
Set type: metabolite
Association: protein-metabolite associations by manual literature curation
Measurement: association by literature curation

Genes (42):
ABHD4, ATP10A, ATP10B, ATP10D, ATP11A, ATP11B, ATP11C, ATP8A1, ATP8A2, ATP8B1, ATP8B2, ATP8B3, ATP8B4, ATP9A, CEPT1, NAPEPLD, PEBP1, PEBP4, PEMT, PISD, PLA2G10, PLA2G12B, PLA2G1B, PLA2G2D, PLA2G2E,
PLA2G2F, PLA2G3, PLA2G4A, PLA2G4B, PLA2G5, PLA2G6, PLD1, PLD2, PLD3, PLD4, PLSCR1, PLSCR2, PLSCR3, PLSCR4, PLSCR5, PLTP, SELENOI
